translation repressor complex
Sus scrofa, Gene Ontology annotations

A protein complex which is capable of translation repressor activity.

Identifier: GO:1903502
Parent terms: is a protein-containing complex
Aspect: cellular component
Evidence codes: IEA electronic annotation

Genes annotated directly (2):
- CYFIP1 (cytoplasmic FMR1 interacting protein 1): part of, IEA
- FMR1 (Fragile X messenger ribonucleoprotein 1): part of, IEA
